Gene set: PMC7444072 F5
Species: Homo sapiens
Database: Enrichr library PFOCR Pathways 2023
Study: PMC7444072
Set type: genes read from a pathway figure of a published paper
Resource: https://pfocr.wikipathways.org/

Genes (47):
- ADGRB3 (adhesion G protein-coupled receptor B3)
- ATIC (5-aminoimidazole-4-carboxamide ribonucleotide formyltransferase/IMP cyclohydrolase)
- BANP (BTG3 associated nuclear protein)
- BCL11A (BCL11 transcription factor A)
- BEND7 (BEN domain containing 7)
- CCDC6 (coiled-coil domain containing 6)
- CCN5 (cellular communication network factor 5)
- CNTNAP2 (contactin associated protein 2)
- DLGAP2 (DLG associated protein 2)
- DPYS (dihydropyrimidinase)
- DROSHA (drosha ribonuclease III)
- EBF3 (EBF transcription factor 3)
- FGFR3 (fibroblast growth factor receptor 3)
- GAST (gastrin)
- GM11127
- GM7030
- HLA-DPB1 (major histocompatibility complex, class II, DP beta 1)
- HLA-F (major histocompatibility complex, class I, F)
- IGF2 (insulin like growth factor 2)
- KRT19 (keratin 19)
- KSR2 (kinase suppressor of ras 2)
- LRGUK (leucine rich repeats and guanylate kinase domain containing)
- LSAMP (limbic system associated membrane protein)
- MLKL (mixed lineage kinase domain like pseudokinase)
- NFASC (neurofascin)
- NFIC (nuclear factor I C)
- NUMB (NUMB endocytic adaptor protein)
- PCOLCE2 (procollagen C-endopeptidase enhancer 2)
- PTPRN2 (protein tyrosine phosphatase receptor type N2)
- PTPRT (protein tyrosine phosphatase receptor type T)
- RINL (Ras and Rab interactor like)
- ROBO2 (roundabout guidance receptor 2)
- RPL17 (ribosomal protein L17)
- RPL17-PS8
- RXRA (retinoid X receptor alpha)
- SEPTIN9 (septin 9)
- SPP2 (secreted phosphoprotein 2)
- STK3 (serine/threonine kinase 3)
- STK32A (serine/threonine kinase 32A)
- TICAM2 (TIR domain containing adaptor molecule 2)
- TRIM26 (tripartite motif containing 26)
- UBD (ubiquitin like modifier D)
- UBE2O (ubiquitin conjugating enzyme E2 O)
- VCAN (versican)
- WNT2 (Wnt family member 2)
- ZBTB46 (zinc finger and BTB domain containing 46)
- ZIC4 (Zic family zinc finger 4)
